ARID3B (AT-rich interaction domain 3B)
Homo sapiens, TFLink, small- and large-scale evidence

Targets (126):
- EIF3M (eukaryotic translation initiation factor 3 subunit M)
- STMND1 (stathmin domain containing 1)
- CCDC39 (coiled-coil domain 39 molecular ruler complex subunit)
- HDLBP (high density lipoprotein binding protein)
- NUDCD3 (NudC domain containing 3)
- COLEC12 (collectin subfamily member 12)
- KRTAP9-8 (keratin associated protein 9-8)
- ARID1A (AT-rich interaction domain 1A)
- BRCA1 (BRCA1 DNA repair associated)
- MCOLN1 (mucolipin TRP cation channel 1)
- IQGAP1 (IQ motif containing GTPase activating protein 1)
- ENTPD8 (ectonucleoside triphosphate diphosphohydrolase 8)
- MS4A3 (membrane spanning 4-domains A3)
- KNTC1 (kinetochore associated 1)
- PPP2R3A (protein phosphatase 2 regulatory subunit B''alpha)
- FJX1 (four-jointed box kinase 1)
- LCNL1 (lipocalin like 1)
- P3H2 (prolyl 3-hydroxylase 2)
- PGS1 (phosphatidylglycerophosphate synthase 1)
- TRGJ1 (T cell receptor gamma joining 1)
- GRM6 (glutamate metabotropic receptor 6)
- RIN1 (Ras and Rab interactor 1)
- C4BPB (complement component 4 binding protein beta)
- PHF3 (PHD finger protein 3)
- ATP6V1D (ATPase H+ transporting V1 subunit D)
- TNNT3 (troponin T3, fast skeletal type)
- TCEAL3 (transcription elongation factor A like 3)
- OASL (2'-5'-oligoadenylate synthetase like)
- CAPN1 (calpain 1)
- GSE1 (Gse1 coiled-coil protein)
- TC2N (tandem C2 domains, nuclear)
- CEP72 (centrosomal protein 72)
- C11orf68 (chromosome 11 open reading frame 68)
- KCTD19 (potassium channel tetramerization domain containing 19)
- CYB5R5 (cytochrome b5 reductase 5 (putative))
- EXOSC10 (exosome component 10)
- BRD1 (bromodomain containing 1)
- PYGO2 (pygopus family PHD finger 2)
- CA11 (carbonic anhydrase 11 (inactive))
- STX12 (syntaxin 12)
- CDH8 (cadherin 8)
- SPEF2 (sperm flagellar and cilia associated 2)
- DRAP1 (DR1 associated protein 1)
- ADCK1 (aarF domain containing kinase 1)
- NUBP1 (NUBP iron-sulfur cluster assembly factor 1, cytosolic)
- PTPN1 (protein tyrosine phosphatase non-receptor type 1)
- C1orf162 (chromosome 1 open reading frame 162)
- QRFP (pyroglutamylated RFamide peptide)
- ZNF84 (zinc finger protein 84)
- CCDC181 (coiled-coil domain containing 181)
- PRIM2 (DNA primase subunit 2)
- FAM120A (family with sequence similarity 120 member A)
- RBM4B (RNA binding motif protein 4B)
- DMAP1 (DNA methyltransferase 1 associated protein 1)
- GDF9 (growth differentiation factor 9)
- PARN (poly(A)-specific ribonuclease)
- PAPLN (papilin, proteoglycan like sulfated glycoprotein)
- OTULIN (OTU deubiquitinase with linear linkage specificity)
- PIP5K1B (phosphatidylinositol-4-phosphate 5-kinase type 1 beta)
- ATG16L2 (autophagy related 16 like 2)
- NSF (N-ethylmaleimide sensitive factor, vesicle fusing ATPase)
- ZNF410 (zinc finger protein 410)
- TRA2A (transformer 2 alpha homolog)
- TNRC6A (trinucleotide repeat containing adaptor 6A)
- PRF1 (perforin 1)
- CX3CR1 (C-X3-C motif chemokine receptor 1)
- MYH11 (myosin heavy chain 11)
- NBPF1 (NBPF member 1)
- CEP350 (centrosomal protein 350)
- ANKRD20A8P (ankyrin repeat domain 20 family member A8, pseudogene)
- ANGEL1 (angel homolog 1)
- PLCG2 (phospholipase C gamma 2)
- SSR2 (signal sequence receptor subunit 2)
- DPP3 (dipeptidyl peptidase 3)
- MPPED2 (metallophosphoesterase domain containing 2)
- NCOA4 (nuclear receptor coactivator 4)
- TRAV4 (T cell receptor alpha variable 4)
- NCOA6 (nuclear receptor coactivator 6)
- TENM2 (teneurin transmembrane protein 2)
- RPTOR (regulatory associated protein of MTOR complex 1)
- ITPRIP (inositol 1,4,5-trisphosphate receptor interacting protein)
- CLEC18B (C-type lectin domain family 18 member B)
- SHANK2 (SH3 and multiple ankyrin repeat domains 2)
- EHD1 (EH domain containing 1)
- CD44 (CD44 molecule (IN blood group))
- BTG4 (BTG anti-proliferation factor 4)
- USP48 (ubiquitin specific peptidase 48)
- ZC3H7A (zinc finger CCCH-type containing 7A)
- MYC (MYC proto-oncogene, bHLH transcription factor)
- H1-10 (H1.10 linker histone)
- CEP192 (centrosomal protein 192)
- MFSD12 (major facilitator superfamily domain containing 12)
- MRPS7 (mitochondrial ribosomal protein S7)
- ITGAE (integrin subunit alpha E)
- HSD17B3 (hydroxysteroid 17-beta dehydrogenase 3)
- BRF1 (BRF1 general transcription factor IIIB subunit)
- FAM13C (family with sequence similarity 13 member C)
- PIM3 (Pim-3 proto-oncogene, serine/threonine kinase)
- GAL (galanin and GMAP prepropeptide)
- DRC9 (dynein regulatory complex subunit 9)
- TRAPPC9 (trafficking protein particle complex subunit 9)
- CLDN4 (claudin 4)
- PRKCH (protein kinase C eta)
- LRRC74A (leucine rich repeat containing 74A)
- C1orf185 (chromosome 1 open reading frame 185)
- AOPEP (aminopeptidase O (putative))
- SLC4A8 (solute carrier family 4 member 8)
- HIPK1 (homeodomain interacting protein kinase 1)
- TGFB2 (transforming growth factor beta 2)
- ADCY2 (adenylate cyclase 2)
- CDK17 (cyclin dependent kinase 17)
- GSAP (gamma-secretase activating protein)
- RASGRP2 (RAS guanyl releasing protein 2)
- PASK (PAS domain containing serine/threonine kinase)
- MCUR1 (mitochondrial calcium uniporter regulator 1)
- GGA3 (golgi associated, gamma adaptin ear containing, ARF binding protein 3)
- ADAMTSL5 (ADAMTS like 5)
- MUC6 (mucin 6, oligomeric mucus/gel-forming (gene/pseudogene))
- RBM4 (RNA binding motif protein 4)
- DCAF8 (DDB1 and CUL4 associated factor 8)
- ITGA7 (integrin subunit alpha 7)
- FBRS (fibrosin)
- NUP54 (nucleoporin 54)
- ATXN2 (ataxin 2)
- JARID2 (jumonji and AT-rich interaction domain containing 2)
- PAX6 (paired box 6)
